Relations of Homo sapiens ENO4 in curated interaction databases, through Pathway Commons

ENO4 interacts with CKAP4 (IntAct/BioGRID) [PMID 30021884]; WDR3 (IntAct/BioGRID) [PMID 30021884].